Organism: Dictyostelium discoideum
Source: Gene Ontology annotations
Aspect: biological process
Evidence codes: IEA electronic annotation

Genes annotated directly (1):
- lst8 (WD40 repeat-containing protein): involved in, IEA

Further genes annotated to more specific terms (79):
- abpE-2 (actin binding protein E)
- racC (Rho GTPase)
- DDB_G0277615 (ADF/cofilin-like domain-containing protein)
- nhe1 (Na-H exchanger)
- gxcM (DH domain-containing protein)
- DDB_G0288529 (hypothetical protein)
- twfA (A6 family protein kinase)
- gnrB (gelsolin-related protein)
- napA (component of SCAR regulatory complex)
- DDB_G0291948 (hypothetical protein)
- DDB_G0268038 (hypothetical protein)
- nfaA (Ras GTPase activation domain-containing protein)
- ngap (C2 domain-containing protein)
- vilC (hypothetical protein)
- DDB_G0283567 (hypothetical protein)
- DDB_G0287875 (ras association domain-containing protein)
- sevA (hypothetical protein)
- cnrN (C2 tensin-type domain-containing protein)
- DDB_G0283837 (ADF/cofilin-like domain-containing protein)
- rac1A (Rho GTPase)
- rapA (Ras GTPase)
- arcE (actin related protein 2/3 complex, 16 kDa subunit)
- gnrA (gelsolin-related protein)
- DDB_G0276221 (hypothetical protein)
- clmA (ANTH domain-containing protein)
- forG (actin binding protein)
- DDB_G0270132 (hypothetical protein)
- rac1B (Rho GTPase)
- tsuA (ULK family protein kinase)
- lvsB (BEACH domain-containing protein)
- racE (Rho GTPase)
- gnrC (gelsolin-related protein)
- vilB (hypothetical protein)
- DDB_G0274805 (SH3 domain-containing protein)
- proA (profilin I)
- vilA (hypothetical protein)
- grlL (G-protein-coupled receptor family 3 protein 11)
- pirA (component of SCAR regulatory complex)
- clc (clathrin light chain)
- gpbA (G protein b)
- forH (actin binding protein)
- dymA (dynamin like protein)
- corB (WD-40 repeat-containing protein)
- lrrA (leucine-rich repeat-containing protein)
- wasA (Wiscott-Aldrich syndrome protein)
- fam49 (FAM49 family protein)
- DDB_G0283827 (WASP-related protein)
- scrA (hypothetical protein)
- hspc300 (component of SCAR regulatory complex)
- acpB (subunit of heterodimeric actin capping protein cap32/34)
- acgA (adenylate cyclase)
- DDB_G0290593 (hypothetical protein)
- coaA (actin binding protein)
- dagA (PH domain-containing protein)
- DDB_G0272811 (WASP-related protein)
- ap2a1-2 (adaptor-related protein complex 2, alpha subunit)
- myoB (class I myosin)
- p2xA (P2X receptor)
- elmoA (engulfment and cell motility ELM family protein)
- gefA (Ras guanine nucleotide exchange factor)
- gapA (IQGAP-related protein)
- mhcA (myosin II heavy chain)
- cpnA (copine A)
- pdeD (beta-lactamase domain-containing protein)
- DDB_G0288147 (PKC domain-containing protein, PE/DAG binding)
- proB (profilin II)
- dlpA (dynamin like protein)
- acpA (subunit of heterodimeric actin capping protein cap32/34)
- DDB_G0276117 (hypothetical protein)
- cln3 (Batten's disease protein Cln3 family protein)
- DDB_G0271812 (hypothetical protein)
- proC (profilin III)
- DDB_G0270134 (hypothetical protein)
- ap2a1-1 (adaptor-related protein complex 2, alpha subunit)
- rapgap1 (RapGAP/RanGAP domain-containing protein)
- DDB_G0295683 (LIM-type zinc finger-containing protein)
- racH (Rho GTPase)
- vilD (hypothetical protein)
- abpE-1 (actin binding protein E)

GO term: regulation of cellular component size
A process that modulates the size of a cellular component.
Identifier: GO:0032535
Parent terms: is a cellular component organization; is a regulation of anatomical structure size
Child terms with annotated genes: regulation of cell size (10); regulation of actin filament length (66); regulation of vesicle size (5)
